Set: Reticulocytosis
Species: Homo sapiens
Database: Enrichr library DisGeNET
Set type: genes associated with a disease
Resource: https://www.disgenet.org

Genes (25):
ABCG5 ABCG8 ADAMTS13 ANK1 CDAN1 CDIN1 CLCN7 G6PD GATA1 HBB HK1 KCNN4 KLF1 PARK7 PFKM PGK1 PIEZO1 PKLR RHAG SEC23B SLC4A1 SLC4A11 SOD2 SPTB STOM
